cellular response to nutrient
Escherichia coli K-12, Gene Ontology annotations

Any process that results in a change in state or activity of a cell (in terms of movement, secretion, enzyme production, gene expression, etc.) as a result of a nutrient stimulus.

Identifier: GO:0031670
Parent terms: is a response to nutrient; is a cellular response to nutrient levels; is a cellular response to chemical stimulus
Child terms with annotated genes: carbon catabolite regulation of transcription (1); catabolite repression (1)
Aspect: biological process
Evidence codes: IEP expression pattern; IMP mutant phenotype

Genes annotated directly (1):
- pyrS (sensor histidine kinase PyrS): acts upstream of or within, IEP PMID:23222720; IMP PMID:30624637

Further genes annotated to more specific terms (1):
crp
